Organism: Caenorhabditis elegans
Source: Alliance of Genome Resources disease annotations
Evidence codes: IEA electronic annotation

Associated genes (1):
- col-121 (Nematode cuticle collagen N-terminal domain-containing protein): implicated via orthology, IEA based on COL11A2 (Hsa)

Disease: otospondylomegaepiphyseal dysplasia, autosomal recessive
An osteochondrodysplasia that results from mutations autosomal recessive inheritance of mutations in the COL11A2 gene which results in enlargement of the located in epiphysis in located in hand and located in foot, distinct facial features, platyspondyly and hearing loss.
Identifier: DOID:0080026
Synonyms: chondrodystrophy with sensorineural deafness; Insley-Astley syndrome; mega-epiphyseal dwarfism; megaepiphyseal dwarfism; Nance Insley syndrome; Nance-Sweeney chondrodysplasia
Parent terms: is a autosomal recessive disease; is a sensorineural hearing loss; is a osteochondrodysplasia; is a Dwarfism
